Organism: Mus musculus
Source: DoRothEA
Confidence scale: A (highest, curated) to E (lowest, predicted from motifs or co-expression)

Confidence C, positive mode of regulation (48):
Prkch, Cacnb4, Rhoh, Ccr7, Elf1, Ncoa1, Rin3, Pik3r5, Ier5, Kcnma1, St6gal1, Ikzf3, Samsn1, Nrcam, Nabp1, Slamf1, Il1r1, Ctsc, Laptm5, Ptpn2, Ripor2, Rapgef1, St7, Trim2, Gsap,
Map3k5, Lamc1, Ikzf1, Runx1, Fggy, Arhgap25, St3gal1, Rabgap1l, Stk10, Dock2, Dmd, Apbb1ip, Prkcb, Cyrib, Tbxas1, Nek6, Tnfrsf8, Vopp1, Nfkb1, Rbm47, Il1r2, Dennd1a, Pik3ap1

Transcription factor: Batf (basic leucine zipper transcription factor, ATF-like)
